Phenotype: Hypercalcemia
Organism: Homo sapiens
Source: Human Phenotype Ontology gene annotations
The concentration of calcium in the blood circulation is above the upper limit of normal.
Identifier: HP:0003072
Synonyms: Elevated calcium(2+) concentration; Elevated calcium(2+) level; Elevated calcium(2+) level in blood; High blood calcium levels; Hypercalcaemia; Increased calcium in blood
Parent terms: is a Abnormal circulating calcium concentration

Genes with this phenotype in their diseases (83):
- TMEM270 (transmembrane protein 270): Williams syndrome (ORPHA:904, very frequent)
- VHL (von Hippel-Lindau tumor suppressor): pheochromocytoma (OMIM:171300); Hereditary pheochromocytoma-paraganglioma (ORPHA:29072, frequent); Sporadic pheochromocytoma/secreting paraganglioma (ORPHA:276621, frequent)
- GCM2 (GCM transcription factor 2): hyperparathyroidism 4 (OMIM:617343, 19/19); Familial isolated hyperparathyroidism (ORPHA:99879, very frequent)
- SDHC (succinate dehydrogenase complex subunit C): Hereditary pheochromocytoma-paraganglioma (ORPHA:29072, frequent)
- BCL6 (BCL6 transcription repressor): Follicular lymphoma (ORPHA:545, occasional)
- DNMT3A (DNA methyltransferase 3 alpha): Sporadic pheochromocytoma/secreting paraganglioma (ORPHA:276621, frequent)
- CDC73 (cell division cycle 73): Parathyroid carcinoma (ORPHA:143, obligate); hyperparathyroidism 1 (OMIM:145000); hyperparathyroidism 2 with jaw tumors (OMIM:145001); 3 more
- ANKH (ANKH inorganic pyrophosphate transport regulator): craniometaphyseal dysplasia, autosomal dominant (OMIM:123000, 1/2)
- EIF4H (eukaryotic translation initiation factor 4H): Williams syndrome (ORPHA:904, very frequent)
- GTF2IRD1 (GTF2I repeat domain containing 1): Williams syndrome (ORPHA:904, very frequent)
- FKBP6 (FKBP prolyl isomerase family member 6 (inactive)): Williams syndrome (ORPHA:904, very frequent)
- EPAS1 (endothelial PAS domain protein 1): Sporadic pheochromocytoma/secreting paraganglioma (ORPHA:276621, frequent)
- CLIP2 (CAP-Gly domain containing linker protein 2): Williams syndrome (ORPHA:904, very frequent)
- TBL2 (transducin beta like 2): Williams syndrome (ORPHA:904, very frequent)
- NOTCH3 (notch receptor 3): Infantile myofibromatosis (ORPHA:2591, occasional)
- H19 (H19 imprinted maternally expressed transcript): Nephroblastoma (ORPHA:654, occasional)
- PDGFRB (platelet derived growth factor receptor beta): Infantile myofibromatosis (ORPHA:2591, occasional)
- BUD23 (BUD23 rRNA methyltransferase and ribosome maturation factor): Williams syndrome (ORPHA:904, very frequent)
- SLC5A1 (solute carrier family 5 member 1): Glucose-galactose malabsorption (ORPHA:35710, occasional)
- TRIM28 (tripartite motif containing 28): Nephroblastoma (ORPHA:654, occasional)
- APC2 (APC regulator of Wnt signaling pathway 2): Sotos syndrome (ORPHA:821, very rare)
- TNFRSF11A (TNF receptor superfamily member 11a): Paget disease of bone 2, early-onset (OMIM:602080, 1/1)
- BTNL2 (butyrophilin like 2): Sarcoidosis (ORPHA:797, occasional)
- MAX (MYC associated transcriptional regulator X): pheochromocytoma (OMIM:171300); Hereditary pheochromocytoma-paraganglioma (ORPHA:29072, frequent)
- SDHAF2 (succinate dehydrogenase complex assembly factor 2): Hereditary pheochromocytoma-paraganglioma (ORPHA:29072, frequent)
- SLC34A1 (solute carrier family 34 member 1): hypercalcemia, infantile, 2 (OMIM:616963)
- MDH2 (malate dehydrogenase 2): Hereditary pheochromocytoma-paraganglioma (ORPHA:29072, frequent)
- DLST (dihydrolipoamide S-succinyltransferase): Hereditary pheochromocytoma-paraganglioma (ORPHA:29072, frequent)
- NCF1 (neutrophil cytosolic factor 1): Williams syndrome (ORPHA:904, very frequent)
- DNAJC30 (DnaJ heat shock protein family (Hsp40) member C30): Williams syndrome (ORPHA:904, very frequent)
- CDKN1B (cyclin dependent kinase inhibitor 1B): Multiple endocrine neoplasia type 1 (ORPHA:652, very frequent); Multiple endocrine neoplasia type 4 (ORPHA:276152, very frequent)
- SLC25A11 (solute carrier family 25 member 11): Hereditary pheochromocytoma-paraganglioma (ORPHA:29072, frequent)
- ALPL (alkaline phosphatase, biomineralization associated): infantile hypophosphatasia (OMIM:241500)
- SDHB (succinate dehydrogenase complex iron sulfur subunit B): Hereditary pheochromocytoma-paraganglioma (ORPHA:29072, frequent); Sporadic pheochromocytoma/secreting paraganglioma (ORPHA:276621, frequent)
- BRCA2 (BRCA2 DNA repair associated): Nephroblastoma (ORPHA:654, occasional)
- PTH1R (parathyroid hormone 1 receptor): Metaphyseal chondrodysplasia, Jansen type (ORPHA:33067, frequent); metaphyseal chondrodysplasia, Jansen type (OMIM:156400)
- KDM6B (lysine demethylase 6B): neurodevelopmental disorder with coarse facies and mild distal skeletal abnormalities (OMIM:618505, 1/1)
- SDHD (succinate dehydrogenase complex subunit D): Hereditary pheochromocytoma-paraganglioma (ORPHA:29072, frequent); Sporadic pheochromocytoma/secreting paraganglioma (ORPHA:276621, frequent)
- CRELD1 (CRELD disulfide isomerase 1): Jeffries-Lakhani neurodevelopmental syndrome (OMIM:620771, 2/18)
- REST (RE1 silencing transcription factor): Nephroblastoma (ORPHA:654, occasional)
- MARK2 (microtubule affinity regulating kinase 2): autosomal dominant intellectual developmental disorder 76 (OMIM:621285, 1/1)
- TRIP13 (thyroid hormone receptor interactor 13): Nephroblastoma (ORPHA:654, occasional)
- BCL2 (BCL2 apoptosis regulator): Follicular lymphoma (ORPHA:545, occasional)
- LDHA (lactate dehydrogenase A): Glycogen storage disease due to lactate dehydrogenase M-subunit deficiency (ORPHA:284426, occasional)
- KL (klotho): tumoral calcinosis, hyperphosphatemic, familial, 3 (OMIM:617994, 1/1)
- FH (fumarate hydratase): Hereditary pheochromocytoma-paraganglioma (ORPHA:29072, frequent)
- IGH (immunoglobulin heavy locus): Follicular lymphoma (ORPHA:545, occasional)
- BAZ1B (bromodomain adjacent to zinc finger domain 1B): Williams syndrome (ORPHA:904, very frequent)
- POU6F2 (POU class 6 homeobox 2): Nephroblastoma (ORPHA:654, occasional)
- MLXIPL (MLX interacting protein like): Williams-Beuren syndrome (OMIM:194050, 15%)
- CTR9 (CTR9 component of Paf1/RNA polymerase II complex): Nephroblastoma (ORPHA:654, occasional)
- SDHA (succinate dehydrogenase complex flavoprotein subunit A): Hereditary pheochromocytoma-paraganglioma (ORPHA:29072, frequent)
- HLA-DRB1 (major histocompatibility complex, class II, DR beta 1): Follicular lymphoma (ORPHA:545, occasional); Sarcoidosis (ORPHA:797, occasional)
- VPS37D (VPS37D subunit of ESCRT-I): Williams syndrome (ORPHA:904, very frequent)
- AP2S1 (adaptor related protein complex 2 subunit sigma 1): familial hypocalciuric hypercalcemia 3 (OMIM:600740)
- ZFX (zinc finger protein X-linked): intellectual developmental disorder, X-linked, syndromic 37 (OMIM:301118, 1/11)
- LIMK1 (LIM domain kinase 1): Williams syndrome (ORPHA:904, very frequent)
- NSD1 (nuclear receptor binding SET domain protein 1): Sotos syndrome (ORPHA:821, very rare)
- RFC2 (replication factor C subunit 2): Williams syndrome (ORPHA:904, very frequent)
- TMEM127 (transmembrane protein 127): pheochromocytoma (OMIM:171300); Hereditary pheochromocytoma-paraganglioma (ORPHA:29072, frequent)
- METTL27 (methyltransferase like 27): Williams syndrome (ORPHA:904, very frequent)
- GTF2IRD2 (GTF2I repeat domain containing 2): Williams syndrome (ORPHA:904, very frequent)
- CCND1 (cyclin D1): Multiple myeloma (ORPHA:29073, occasional)
- PIGT (phosphatidylinositol glycan anchor biosynthesis class T): Intellectual disability-seizures-hypophosphatasia-ophthalmic-skeletal anomalies syndrome (ORPHA:369837, frequent)
- STX1A (syntaxin 1A): Williams syndrome (ORPHA:904, very frequent)
- GPC3 (glypican 3): Nephroblastoma (ORPHA:654, occasional)
- SLC12A1 (solute carrier family 12 member 1): Bartter disease type 1 (OMIM:601678)
- MEN1 (menin 1): hyperparathyroidism 1 (OMIM:145000); Multiple endocrine neoplasia type 1 (ORPHA:652, very frequent); multiple endocrine neoplasia type 1 (OMIM:131100); 1 more
- DIS3L2 (DIS3 like 3'-5' exoribonuclease 2): Nephroblastoma (ORPHA:654, occasional)
- CASR (calcium sensing receptor): familial hypocalciuric hypercalcemia 1 (OMIM:145980, 1/1); neonatal severe primary hyperparathyroidism (OMIM:239200)
- KIF1B (kinesin family member 1B): pheochromocytoma (OMIM:171300); Hereditary pheochromocytoma-paraganglioma (ORPHA:29072, frequent)
- CYP24A1 (cytochrome P450 family 24 subfamily A member 1): hypercalcemia, infantile, 1 (OMIM:143880, 10/10)
- GTF2I (general transcription factor IIi): Williams syndrome (ORPHA:904, very frequent)
- ELN (elastin): Williams syndrome (ORPHA:904, very frequent); Williams-Beuren syndrome (OMIM:194050, 15%)
- CDKN2B (cyclin dependent kinase inhibitor 2B): Multiple endocrine neoplasia type 1 (ORPHA:652, very frequent)
- NF1 (neurofibromin 1): Hereditary pheochromocytoma-paraganglioma (ORPHA:29072, frequent)
- WT1 (WT1 transcription factor): Nephroblastoma (ORPHA:654, occasional)
- RET (ret proto-oncogene): pheochromocytoma (OMIM:171300); Hereditary pheochromocytoma-paraganglioma (ORPHA:29072, frequent); Sporadic pheochromocytoma/secreting paraganglioma (ORPHA:276621, frequent)
- PPP2R5C (protein phosphatase 2 regulatory subunit B'gamma): Houge-Janssens syndrome 4 (OMIM:621185, 1/1)
- GNA11 (G protein subunit alpha 11): familial hypocalciuric hypercalcemia 2 (OMIM:145981)
- PIK3C2A (phosphatidylinositol-4-phosphate 3-kinase catalytic subunit type 2 alpha): oculocerebrodental syndrome (OMIM:618440); Oculoskeletodental syndrome (ORPHA:557003, frequent)
- TRIO (trio Rho guanine nucleotide exchange factor): Micrognathia-recurrent infections-behavioral abnormalities-mild intellectual disability syndrome (ORPHA:476126, occasional)
- CDKN1C (cyclin dependent kinase inhibitor 1C): IMAGe syndrome (OMIM:614732)

Genes in whose patients this phenotype was looked for and not seen (1):
- GALNT3 (polypeptide N-acetylgalactosaminyltransferase 3): tumoral calcinosis, hyperphosphatemic, familial, 1 (OMIM:211900, 0/2)
